epidermal lamellar body membrane (GO:0097234)
Homo sapiens, miEAA, GO Annotations indirect mature

microRNAs (18):
hsa-miR-1249-3p, hsa-miR-1295b-5p, hsa-miR-1912-3p, hsa-miR-3130-5p, hsa-miR-329-3p, hsa-miR-335-5p, hsa-miR-362-3p, hsa-miR-3679-3p, hsa-miR-4287, hsa-miR-4482-5p, hsa-miR-4685-3p, hsa-miR-5088-3p, hsa-miR-642a-3p, hsa-miR-642b-3p, hsa-miR-660-5p, hsa-miR-6730-3p, hsa-miR-6734-3p, hsa-miR-6887-3p
